immunodeficiency 31B
Homo sapiens, GenCC gene-disease validity submissions

Identifier: MONDO:0013427

Genes (1):
- STAT1 (signal transducer and activator of transcription 1): definitive (autosomal recessive, Ambry Genetics); definitive (autosomal recessive, ClinGen) PMID:12590259 PMID:16585605; strong (autosomal recessive, Labcorp Genetics (formerly Invitae)) PMID:12590259 PMID:16585605; supportive (autosomal recessive, Orphanet) PMID:23403048 PMID:23534974; 2 more
